# regulation of synapse structure or activity

Organism: Homo sapiens
Source: Gene Ontology annotations
Aspect: biological process
Evidence codes: IBA biological aspect of ancestor; ISS sequence or structural similarity; NAS non-traceable author statement

Any process that modulates the physical form or the activity of a synapse, the junction between a neuron and a target (neuron, muscle, or secretory cell).

Genes annotated directly (5):
- APP (amyloid beta precursor protein): involved in, ISS
- SLC17A7 (solute carrier family 17 member 7): involved in, IBA
- SLC17A6 (solute carrier family 17 member 6): involved in, IBA
- PPT1 (palmitoyl-protein thioesterase 1): involved in, NAS PMID:11136716
- SLC17A8 (solute carrier family 17 member 8): involved in, IBA

Further genes annotated to more specific terms (299):
PRMT8, SRPX2, CDC42, CDC20, SPARCL1, CLSTN2, ABL1, IGSF11, LRP4, KCNK13, MEF2C, DOCK4, SLITRK1, ZMYND8, GPC4, CNTNAP1, STAU2, SLITRK2, LZTS3, ZNF804A, CRMP1, MIR30B, LILRB2, SMAD3, ADAM23,
ITSN1, MYCBP2, NGEF, IL10RA, SRGAP2, NEDD9, PCDH8, SRCIN1, FAM107A, UBE2M, EGLN1, ARHGAP32, UBE3B, LRRC4B, ABHD17A, CTNNB1, RPS6KA5, SLITRK4, DCTN1, AMOT, SLITRK6, CACNA2D3, SEMA4A, AGRN, GRIN3A,
ADAM22, CLN3, ROCK1, RAB17, FGF7, EPHB2, GRID1, CAMK1, CASKIN1, KLK8, LRRTM2, ICAM5, DISC1, ASIC2, WNT3A, MDGA2, EEF2K, IL10, WNT7A, BAIAP2, GHRL, LRRC4C, LHFPL4, DLGAP4, PUM2,
PRNP, PRICKLE2, CRTAC1, LZTS1, TNF, NCKIPSD, SIPA1L1, IL1RAPL1, VPS35, RHOA, LGI1, MARK1, VCP, SEMA7A, CRIPT, NUMBL, CHRNA7, DHX36, ARF6, RAP2A, ZDHHC8, DACT1, PSEN1, NEUROD2, RAPGEF2,
SLC30A1, NLGN2, ARC, IL1RAP, NECTIN3, IGLON5, NEDD8, APOE, PRICKLE1, ABI2, PDLIM5, DOCK1, NEGR1, SARM1, EPHB1, CFL1, SIGMAR1, HOMER1, INS, PPFIA2, CBLN1, PTPN1, SRGAP2B, ARHGAP22, CDKL5,
NTNG2, MIR431, PPP1R9B, DAB2IP, FARP1, ADNP, PRKCA, NEDD4L, PTPRS, LIN7C, NRXN1, THBS2, CYFIP2, STRN4, NRN1, GRID2, DTNBP1, VSTM5, SDC2, ARF4, DAB1, ABI3, DLG4, DRD2, NEFL,
WNT5A, AKT1, WASL, RTN4, AGO2, LIN7A, CTTNBP2, CAMKV, ADAM10, CDK5, SLC12A5, SEMA4C, SNCA, EIF4G1, NEURL1, EPHA7, CNTNAP4, CCDC141, CHRNB2, VANGL2, CARMIL3, CAPRIN1, ARHGAP33, RHOB, IL1RAPL2,
BDNF, EPHB3, EPHA4, SEMA3F, SRGAP1, TLR2, TANC1, PLPPR4, IGSF9, SLC18A3, DOCK10, SNX27, NTM, CLSTN1, ST8SIA2, NAE1, CAMK2B, RTN4R, AGAP1, PDZD11, NLGN3, CPEB3, TANC2, IQSEC2, DLG5,
SLIT1, NRP2, FRMPD4, LATS1, ARHGAP44, PTPRD, MAPRE3, DKK1, TRIM47, PGRMC1, ARHGAP4, CHD4, OXT, GRIN2B, NEDD4, TUBA1A, OGT, YWHAZ, S1PR2, CAPRIN2, GHSR, LRRTM3, SLITRK3, LRP8, TREM2,
KIF1A, PTK2B, CYFIP1, GNA13, SRGAP3, FGF22, SETD5, SHANK3, SLITRK5, CDH2, RAC1, HTR4, SEMA4D, LRFN2, LSAMP, ROBO2, ADGRB3, SPARC, SRGAP2C, MUSK, FZD1, CUX2, ARHGEF15, LIN7B, EFNA5,
CDK5R1, SENP1, LRFN4, GRM5, MAP1B, CTNNA2, SYNDIG1, DAG1, PTPRO, GPR158, NTN1, LRFN3, NLGN1, ZDHHC15, PAFAH1B1, DBN1, PDXP, RHOG, LRFN1, EFNA1, KIF5B, OPCML, C1QL2, NECTIN1, DVL1,
GPRASP3, PTPN13, CLSTN3, CDH8, NLGN4X, LRFN5, GPM6A, ASIC1, ABHD17B, MDGA1, LRRK2, SYBU, STX1B, FCGR2B, PLXNC1, ANAPC2, RELN, ITGB1, ZDHHC17, ABHD17C, FYN, C1QL1, TUBB, RAC3

Identifier: GO:0050803
Parent terms: is a regulation of biological quality
Child terms with annotated genes: regulation of synapse organization (298); regulation of synaptic activity (4)
